taurine transmembrane transport
Mus musculus, Gene Ontology annotations

The directed movement of taurine into, out of or within a cell, or between cells, by means of some agent such as a transporter or pore.

Identifier: GO:0015734
Parent terms: is a alkanesulfonate transmembrane transport; is a nitrogen compound transport
Aspect: biological process
Evidence codes: IBA biological aspect of ancestor; IDA direct assay; IEA electronic annotation; IMP mutant phenotype; ISO sequence orthology; ISS sequence or structural similarity

Genes annotated directly (8):
- Lrrc8a (leucine rich repeat containing 8A VRAC subunit A): involved in, ISO; IEA
- Lrrc8c (leucine rich repeat containing 8 family, member C): involved in, ISO; IEA
- Lrrc8d (leucine rich repeat containing 8D): involved in, ISS; ISO; IEA
- Slc16a6 (solute carrier family 16 (monocarboxylic acid transporters), member 6): involved in, IEA
- Slc36a1 (solute carrier family 36 (proton/amino acid symporter), member 1): involved in, IEA; ISO
- Slc6a11 (solute carrier family 6 (neurotransmitter transporter, GABA), member 11): involved in, IEA
- Slc6a13 (solute carrier family 6 (neurotransmitter transporter, GABA), member 13): involved in, IMP (part of liver) PMID:22896705; ISO; IEA
- Slc6a6 (solute carrier family 6 (neurotransmitter transporter, taurine), member 6): acts upstream of or within, IMP PMID:11772953; IDA PMID:1465453; IDA PMID:9375654 | involved in, IBA; ISO; IEA
